Tonsil-L2-DZ Sphase HistoneHigh
Homo sapiens, Enrichr library Azimuth 2023

Set type: marker genes of a cell type
Resource: https://azimuth.hubmapconsortium.org/

Genes (9):
- AURKAIP1 (aurora kinase A interacting protein 1)
- RER1 (retention in endoplasmic reticulum sorting receptor 1)
- ATAD3A (ATPase family AAA domain containing 3A)
- PUSL1 (pseudouridine synthase like 1)
- GNB1 (G protein subunit beta 1)
- TP73 (tumor protein p73)
- INTS11 (integrator complex subunit 11)
- NADK (NAD kinase)
- CDK11B (cyclin dependent kinase 11B)
